Organism: Homo sapiens
Source: Enrichr library ChEA 2022
Set type: target genes near binding peaks of a transcription factor in ChIP experiments
Resource: https://maayanlab.cloud/chea3/

Genes (1669):
AASDHPPT, AATF, ABCA12, ABCA7, ABCA8, ABCB7, ABCB8, ABCB9, ABCC1, ABCC11, ABCC4, ABCC5, ABCD2, ABCE1, ABCF3, ABCG4, ABHD2, ABLIM1, ABT1, ACAA1, ACHE, ACTA2, ACTG2, ACTR1A, ACTR8,
ACVR1, ACYP2, ADA, ADAM10, ADAM22, ADAM9, ADCK2, ADCY3, ADCY5, ADIPOR1, ADK, ADPRHL1, ADRA2A, ADRB2, AFG2A, AFP, AGA, AGT, AGTR2, AIG1, AIP, AK3, AKAP1, AKAP13, AKR1C1,
AKT1, ALCAM, ALDH1A2, ALDH3B2, ALDH5A1, ALDH7A1, ALG3, ALPL, AMBP, AMD1, AMH, AMOTL2, AMY1A, AMY2A, ANAPC4, ANGPT1, ANGPT2, ANGPTL1, ANKFY1, ANKRD10, ANP32A, ANP32E, ANTXR2, ANXA3, ANXA5,
ANXA7, AP1M1, AP1M2, AP2A1, AP3M1, AP3M2, AP3S2, AP4M1, APBA2, APBB3, APCS, APEH, APLN, APOC1, APOF, APOL1, APOL3, APOL4, APOL5, APTX, AQP11, AQP4, AQP5, AQP8, ARF1,
ARF3, ARF4, ARF6, ARFGEF2, ARHGAP11A, ARHGAP18, ARHGAP21, ARHGAP6, ARHGDIB, ARHGEF10, ARHGEF2, ARHGEF7, ARIH1, ARL1, ARL6, ART1, ARV1, ASAH2, ASB10, ASB3, ASPH, ASPM, ATF5, ATF6, ATF7,
ATF7IP, ATOX1, ATP11B, ATP1A3, ATP2A2, ATP6AP2, ATP6V0D1, ATP6V1C1, ATP6V1F, ATP6V1G2, ATP7B, ATR, ATRX, AUTS2, AXIN2, B2M, B3GAT3, B4GALT2, BACH2, BANF1, BAZ2A, BBS2, BBS4, BCAR3, BCAS1,
BCKDHA, BCL2L12, BCL2L13, BCL3, BCS1L, BDKRB1, BDNF, BFSP1, BIRC2, BIRC3, BLK, BLM, BLZF1, BMF, BMX, BNIP2, BRCA1, BRD1, BRD2, BRF1, BRI3, BRIP1, BTBD3, BTF3, BTG2,
BTLA, BZW1, C1QB, C1R, C1S, C4A, C4BPA, C6, C8B, C8G, CA1, CABP1, CABP2, CACNA1E, CACNB2, CAD, CALCB, CALM2, CAMKK1, CAMLG, CAPN1, CAPN11, CAPN2, CAPNS1, CAPS2,
CAPZA2, CAPZB, CARD11, CASP2, CAST, CBR3, CBX5, CCKAR, CCL17, CCL2, CCL28, CCL3, CCL8, CCNA2, CCNG1, CCNG2, CCNH, CCNI, CCRL2, CCT3, CCT6B, CCT7, CCT8, CD14, CD151,
CD163, CD1A, CD1C, CD22, CD226, CD2AP, CD3D, CD3E, CD53, CD59, CD68, CD84, CD86, CD99L2, CDC23, CDC25A, CDC25B, CDC25C, CDC42, CDC5L, CDC7, CDCA3, CDCA7, CDCP1, CDH12,
CDH2, CDH22, CDK2, CDK2AP1, CDK5, CDK6, CEACAM5, CENPF, CEPT1, CES2, CETP, CFDP1, CFL1, CGB2, CGB5, CGRRF1, CHAF1A, CHEK1, CHFR, CHI3L1, CHODL, CHRM2, CHRNA6, CHST5, CIB1,
CKAP2, CKLF, CLCA2, CLCN1, CLCN3, CLCNKB, CLDN12, CLDN17, CLDN4, CLK3, CLN6, CLNS1A, CLPS, CLPTM1, CLTA, CLU, CNOT3, CNR1, COG3, COG7, COL12A1, COL14A1, COL23A1, COL8A2, COLEC10,
COP1, COPB2, COPS3, COPS5, COPS7A, COPZ1, COQ4, COQ6, COX6C, COX7C, CP, CPA4, CPSF2, CPT1B, CRADD, CREB5, CRELD1, CRIM1, CRISP1, CRISP3, CRKL, CRLF1, CRTAC1, CRYGA, CSE1L,
CSF1R, CSH1, CSHL1, CSN2, CSNK2A2, CSNK2B, CSRP3, CST8, CSTB, CSTF1, CSTF2T, CTBP1, CTF1, CTH, CTNNA3, CUL2, CXCL1, CXCL12, CXCL16, CXCL2, CXCL3, CYP21A2, CYP2A7, CYP3A43, CYP3A5,
CYP46A1, CYP51A1, CYSLTR1, DAB2IP, DACT1, DAD1, DAZAP2, DBT, DCK, DCLRE1B, DCLRE1C, DCN, DCP1B, DCSTAMP, DCTD, DCTN3, DCTN4, DDHD1, DDI2, DDOST, DDT, DDX18, DDX23, DDX27, DDX50,
DEF6, DEFA4, DEK, DGKD, DGKZ, DGUOK, DHX30, DHX35, DHX38, DKK4, DLAT, DLGAP1, DLST, DMP1, DNAJA3, DNAJB1, DNAJB12, DNAJB2, DNAJB4, DNAJC1, DNAJC3, DNM2, DNMT3B, DNTT, DOK5,
DOLPP1, DPM1, DR1, DRC4, DRD3, DSC2, DTNA, DTYMK, DUSP10, DUSP11, DUSP18, DUSP19, DUSP21, DUSP22, DUSP4, DUSP5, DUSP8, DYRK1B, EBP, EDARADD, EDN1, EDN3, EDNRA, EDNRB, EEF1A1,
EEF1E1, EEF2, EFNB1, EGF, EGFL6, EGLN1, EGLN2, EGR1, EGR2, EHD3, EHD4, EHF, EIF2AK3, EIF2B5, EIF2S2, EIF4A2, EIF4E, EIF4ENIF1, ELAC2, ELF3, ELK1, ELL, ELL2, ELMO1, ELMO2,
ELOVL5, EML4, EMP1, EMP3, ENG, ENO2, ENO3, ENPP1, EPB41, EPB41L1, EPB41L2, EPHA3, EPN1, EPS8L1, ERAL1, ERAS, ERCC4, ERMAP, ESD, ESR1, ETFDH, ETV1, EVC, EVI2B, EXO1,
EYA4, F13A1, F2RL2, FABP5, FABP7, FADS2, FANCD2, FBLN2, FBLN5, FBXL8, FBXO16, FBXO24, FBXO34, FBXO4, FBXW2, FBXW5, FCER1A, FCER2, FCGR1A, FCGR2B, FDFT1, FECH, FEM1B, FER, FETUB,
FGF12, FGF21, FGF5, FGF9, FGL1, FH, FIGNL1, FILIP1, FKBP14, FKBP1A, FKBP3, FKBP5, FKBP7, FKBP8, FLNA, FLOT1, FLOT2, FLT4, FMO1, FMO4, FNBP4, FOXC1, FOXP4, FPGS, FRG1,
FRS3, FTSJ1, FURIN, FUT3, FUT7, FUT8, FXYD6, FZR1, G3BP2, GABARAPL2, GABBR1, GABRP, GADD45G, GALK2, GALR3, GALT, GAN, GAS7, GATA6, GBP1, GCKR, GCLC, GCLM, GCNT2, GH1,
GH2, GHRL, GIPR, GJA10, GLB1, GLCCI1, GLG1, GLMN, GLRA3, GLRX, GMDS, GMFB, GNAI1, GNAI2, GNAI3, GNAQ, GNAT2, GNB3, GNB5, GNE, GNG2, GNMT, GNRH2, GOLGA2, GOLGB1,
GOSR1, GPC1, GPC2, GPC4, GPC6, GPR141, GPR19, GPR3, GPR39, GPR65, GPR84, GPR87, GRB2, GRHPR, GRIA3, GRID1, GRIK2, GRIN2B, GRM1, GRPEL2, GRWD1, GSN, GSTA4, GSTM5, GSTT1,
GTF2A1, GTF2B, GTF2F2, GTF2H3, GTF2IRD1, GTF3C2, GTF3C4, GTF3C5, GTPBP1, GUSB, GYG2, GZMA, HADHA, HADHB, HARS2, HAS2, HAT1, HBG1, HBP1, HCN3, HCRTR1, HCST, HDAC1, HDAC8, HELLS,
HERC1, HERPUD1, HHLA1, HHLA2, HIBCH, HINT1, HIPK1, HIPK2, HIVEP3, HK2, HLA-A, HLA-B, HLA-C, HLA-DMB, HMG20A, HMGB2, HMGCR, HMGN1, HNF4A, HNMT, HOMER3, HOXA11, HOXA2, HOXB5, HOXC11,
HOXD3, HRG, HS3ST3B1, HS6ST1, HSD17B4, HSD17B7, HSD3B2, HSPA1B, HSPA5, HSPA6, HSPA8, HSPBAP1, HTR4, HTR7, ID3, ID4, IFI30, IFIT2, IFIT5, IFNA16, IFNAR1, IFRD1, IGBP1, IGL, IGSF3,
IKBKB, IKBKG, IL13RA1, IL1A, IL21R, IL22RA1, IL24, IL2RA, IL33R, IL5RA, ILF2, IMP4, IMPDH1, ING3, INHBE, INPP5A, INSM2, INVS, IPMK, IPO13, IPO8, IQGAP1, IRF2BP2, ITGB1, ITGB1BP2,
ITGB2, ITGB3BP, ITGB7, ITGBL1, ITIH4, ITK, ITPA, ITSN2, JTB, JUNB, KCNE4, KCNIP4, KCNJ10, KCNJ16, KCNK9, KCNN3, KCNS1, KCTD15, KEAP1, KHSRP, KIAA0586, KIAA0930, KIAA1143, KIF11, KIF20A,
KIF2C, KIF3B, KIF9, KIFAP3, KIFC3, KIR2DL4, KIRREL3, KITLG, KLHL6, KLK5, KLRC4, KMO, KNTC1, KPNA6, KRTAP1-5, KRTAP4-7, KYNU, L1CAM, LAPTM4A, LAPTM4B, LAPTM5, LAT, LATS1, LBR, LCK,
LDLR, LENG1, LGMN, LGR6, LHB, LIAS, LILRA3, LIMS1, LIPT1, LMNB1, LMO1, LMO2, LOXL3, LOXL4, LRIG1, LRP11, LRP3, LRRFIP2, LRRTM3, LSM5, LSP1, LTA4H, LTBP1, LUC7L2, LY86,
LYN, LYZ, MAD2L1, MADD, MAEA, MAF1, MAGEA2, MAGEA3, MAGEA8, MAGEF1, MAL2, MAML2, MAN2C1, MANEA, MAP3K12, MAP3K5, MAP3K7, MAP4K5, MAPK6, MAPKAPK5, MARCKS, MATN1, MAX, MB, MBD2,
MBNL2, MCCC2, MCM10, MCM2, MCM3, MCM7, MCOLN1, MCRS1, MDH1, MED8, MEF2D, MEFV, MEGF10, MEIS1, MEOX1, MEST, METAP1, MFAP1, MFAP3, MFN2, MFRP, MGAT1, MGAT4A, MGAT4B, MGMT,
MGP, MGST3, MIA2, MICA, MICB, MIP, MIPOL1, MIS12, MITF, MLH1, MMAB, MMP10, MMP11, MMP12, MMP23B, MNAT1, MNS1, MOCS1, MOCS3, MORF4L1, MOV10, MPHOSPH9, MPI, MPZ, MRPL1,
MRPL11, MRPL27, MRPL30, MRPL37, MRPL42, MRPL43, MRPL9, MRPS15, MRPS16, MRPS18A, MRPS2, MRPS21, MRPS24, MRPS27, MRPS30, MRPS33, MRPS9, MRRF, MS4A1, MSH4, MSH6, MSMB, MT1G, MT1X, MTBP,
MTMR4, MTMR8, MTR, MTRF1L, MUS81, MVK, MVP, MXI1, MYC, MYD88, MYF6, MYH10, MYL5, MYLK, MYNN, MYT1, NAALAD2, NAP1L1, NAP1L2, NAP1L4, NBL1, NCALD, NCAM1, NCOA5, NCOA7,
NCSTN, NDP, NDST2, NDST4, NDUFA2, NDUFA5, NDUFA7, NDUFB9, NDUFS2, NDUFV3, NEB, NEDD9, NEFL, NEK11, NEK6, NEK8, NEUROD6, NFE2L2, NFIL3, NFKBIA, NFYC, NHS, NIF3L1, NINJ1, NISCH,
NKTR, NKX2-3, NME2, NMNAT2, NMNAT3, NNMT, NNT, NOLC1, NOS3, NOSIP, NOTCH4, NPAS3, NPPA, NPR3, NPTX2, NPY, NR1H3, NR1H4, NR1I2, NR2C1, NRM, NSFL1C, NT5C1B, NUBP1, NUDT14,
NUDT2, NUDT6, NUMA1, NUP160, NUP37, NUP43, NUP62, NUP88, NUSAP1, NXPH3, NXT2, OAT, OCLN, ODF4, OGT, OIP5, OLFM2, OLIG2, OPA1, OPA3, OPN3, OPRL1, OR2C3, OR2F1, OR2H1,
OSBP, OSBPL10, OSGEPL1, OTOF, P2RX1, P2RX3, P2RY8, PA2G4, PABPC1, PABPN1, PACSIN2, PAFAH2, PAICS, PAK2, PAM, PANK1, PARD6A, PARG, PARK7, PCDH10, PCDH11Y, PCDHB13, PCDHB15, PCDHB16, PCDHB3,
PCDHB5, PCDHB7, PCDHB8, PCK1, PCM1, PCMT1, PCYT1A, PCYT1B, PDCD10, PDCD4, PDCD7, PDE10A, PDE11A, PDE4D, PDE5A, PDE6D, PDE7A, PDHX, PDK1, PDLIM2, PEA15, PEMT, PEX13, PEX26, PEX6,
PEX7, PFDN1, PFDN4, PGBD2, PGBD4, PGR, PHF3, PHF6, PHIP, PHKA2, PHTF1, PHTF2, PI16, PIGC, PIGM, PIGN, PIGS, PIK3CG, PIK3R1, PILRB, PIM2, PIN4, PJA2, PKD1, PKHD1,
PKIB, PKLR, PKNOX1, PKP2, PLA2R1, PLAC8, PLCB1, PLCG2, PLEKHA3, PLEKHB1, PLOD3, PLSCR2, PMCH, PMFBP1, PMM2, PMP22, PMPCB, PMS1, PNLDC1, PNN, POFUT4, POLA2, POLD2, POLD3, POLD4,
POLE2, POLG, POLR1B, POLR1C, POLR2A, POLR2E, POLR2H, POLR2L, POLR3K, POMZP3, PON1, POP1, POPDC1, POU2AF1, POU5F1, PPARG, PPBP, PPFIA1, PPHLN1, PPIB, PPIE, PPIH, PPIL1, PPIL3, PPM1G,
PPM1L, PPOX, PPP1R11, PPP1R1B, PPP1R2, PPP1R3D, PPP2CA, PPP2R5B, PPP2R5C, PPP2R5E, PPP3CB, PPP4R1, PPP5C, PPT1, PQBP1, PRAME, PRC1, PRCC, PRCP, PRDM13, PRDM8, PRDM9, PRDX1, PRDX3, PRDX5,
PREP, PREX1, PRICKLE1, PRICKLE2, PRKAR1A, PRKCI, PRP4K, PRPF31, PRPF39, PRPF4, PRPS1, PRPSAP2, PRRG2, PRSS2, PSAT1, PSMA1, PSMB1, PSMB2, PSMB3, PSMB5, PSMB7, PSMB9, PSMC4, PSMD13, PSMD14,
PSMD9, PSME2, PSME3, PSORS1C1, PTBP1, PTF1A, PTGFR, PTGS1, PTHLH, PTK2, PTMA, PTOV1, PTPN2, PTPN22, PTPRC, PTPRF, PTPRO, PTPRR, PUM1, PURA, PXN, QDPR, QRSL1, RAB11A, RAB14,
RAB27A, RAB27B, RAB30, RAB34, RAB36, RAB37, RAB5B, RAB6B, RABGGTB, RABL2A, RAC2, RACGAP1, RAD23B, RAD51, RAMP1, RANGAP1, RAP1A, RAP1B, RAP2C, RARB, RASGRP3, RASGRP4, RAVER1, RBBP5, RBBP6,
RBBP7, RBM3, RBM6, RBM7, RBM8A, RBMS3, RCBTB1, RCN1, RDH11, RFX3, RFX5, RGR, RGS13, RGS19, RGS2, RHCE, RHEBL1, RHOBTB3, RIF1, RIN1, RING1, RIOK1, RNASE2, RNASE4, RNASEH1,
RNF121, RNF128, RNF13, RNF139, RNF17, RNF38, RNF44, RNF6, RNGTT, RNMT, RNPEP, ROBO1, ROBO4, RP2, RPA2, RPA3, RPIA, RPL14, RPL15, RPL17, RPL18, RPL19, RPL21, RPL22, RPL23A,
RPL27, RPL28, RPL3, RPL31, RPL36A, RPL37, RPP30, RPS11, RPS12, RPS13, RPS16, RPS18, RPS19, RPS24, RPS27A, RPS28, RPS29, RPS4X, RPS6KA3, RPS6KB1, RPS6KL1, RPS8, RRAGA, RRAGC, RSU1,
RTKN, RTN1, RTN4, RTN4IP1, RTTN, RUFY1, RUNX1, RUNX3, RUVBL1, RWDD1, S100A6, SALL4, SAP18, SASH1, SATB2, SCAMP1, SCAND1, SCGB1A1, SCGB1D2, SCGB3A2, SCIN, SCN10A, SCN4B, SCO1, SCO2,
SCOC, SCP2, SDCCAG8, SDHC, SDHD, SEC23A, SEC61B, SELL, SELPLG, SEMA3A, SEMA4C, SEMA6C, SERPINB6, SERPINB8, SERPINI1, SETDB2, SETMAR, SF1, SF3B3, SFPQ, SH3GL1, SHC3, SIGLECL1, SIL1, SIN3A,
SIX1, SIX4, SKI, SLAMF1, SLC12A3, SLC12A5, SLC12A9, SLC16A1, SLC16A6, SLC17A6, SLC17A8, SLC18A2, SLC19A2, SLC1A3, SLC22A4, SLC22A5, SLC23A1, SLC23A3, SLC25A1, SLC25A13, SLC2A1, SLC2A2, SLC2A3, SLC31A1, SLC33A1,
SLC35A4, SLC35B1, SLC35H1, SLC36A1, SLC38A6, SLC39A1, SLC39A11, SLC39A14, SLC39A9, SLC3A2, SLC6A14, SLC7A10, SLC7A6, SLC8A3, SLC9A6, SLC9A8, SLPI, SMAP1, SMARCA2, SMARCA4, SMG1, SMO, SMOX, SMYD1, SNAPC4,
SND1, SNIP1, SNPH, SNRPB, SNRPD2, SNTB2, SNW1, SNX13, SOAT2, SOD1, SORBS1, SORT1, SOX11, SOX30, SOX4, SOX5, SOX8, SP2, SPAG5, SPINT2, SPN, SPP2, SPRY1, SPTA1, SRF,
SRP14, SRP9, SS18, SSH1, SSR3, SSTR1, SSTR2, SSX1, SSX5, ST14, ST6GALNAC6, STAG2, STAG3, STAM, STAM2, STAT5B, STIM2, STIP1, STK11IP, STK24, STMN2, STRC, STX10, STX12, STXBP1,
STXBP3, STXBP4, STXBP5, SUCLG1, SUFU, SULF1, SUPT16H, SUPV3L1, SURF2, SUV39H1, SVIL, SYN3, SYNJ2, SYNJ2BP, SYNPO, SYT7, SYTL2, TACR2, TACR3, TAF11, TAF12, TAF15, TAF1A, TAF6, TAGLN2,
TAPBP, TARDBP, TAS2R40, TAS2R41, TAS2R60, TAS2R7, TAS2R8, TAT, TBC1D3, TBL1X, TBL2, TBP, TBX2, TBXA2R, TBXAS1, TCEAL1, TCERG1, TCF4, TCOF1, TEAD2, TEAD4, TERF1, TESK2, TEX261, TFAM,
TFEC, TFIP11, TGFBR1, TGFBR2, TGM7, THAP10, THAP4, THAP6, THAP9, THBS1, TIMM10, TIMM23, TIMM44, TIMM8A, TIMM8B, TIMM9, TIMP3, TLR1, TLR4, TLR9, TM4SF1, TM4SF4, TMEFF2, TMEM14B, TMF1,
TMOD1, TMOD4, TMPRSS3, TNFAIP3, TNFAIP6, TNFRSF14, TNFRSF19, TNFRSF21, TNFRSF8, TNFSF10, TNFSF13B, TNFSF15, TNFSF4, TNK1, TNKS2, TNNC1, TNNC2, TNNI3, TOB2, TOMM40, TOPBP1, TP53, TP53TG3, TPCN1, TPP2,
TPR, TPST1, TPX2, TRADD, TRAF2, TRAPPC1, TREX1, TRIM16, TRIM2, TRIM3, TRIM31, TRIM38, TRIM4, TRIM41, TRIM43, TRIM44, TRIP10, TRIP11, TROAP, TRPC4, TRPC4AP, TRPV6, TSG101, TSGA10, TSLP,
TSNAXIP1, TSPYL4, TTC3, TTF1, TTL, TUBD1, TUBE1, TULP3, TXK, TXN, TXNDC2, TYK2, UBAP2, UBE2D2, UBE2D3, UBE2M, UBE2V1, UBL5, UBQLN2, UBR1, UGT2B7, ULBP1, UNC93B1, UPK1A, UPK1B,
UQCRB, UQCRC2, UQCRH, UROD, USF1, USP1, USP2, USP25, USP32, USP5, UVRAG, UXT, VAMP1, VAMP4, VAMP5, VANGL1, VBP1, VCP, VILL, VIM, VN1R2, VN1R3, VNN2, VPS33B, VPS41,
VPS52, VRK3, VSNL1, VTI1B, WBP11, WBP2, WBP4, WDR3, WDR4, WFDC11, WFDC9, WNT1, WNT10A, WNT4, WNT6, WNT8B, WTAP, WWP2, XDH, XG, XPNPEP1, XPO1, XPO6, XPO7, XRCC4,
XRN2, XRRA1, YAF2, YES1, YWHAZ, YY1, ZDHHC2, ZDHHC5, ZDHHC7, ZFP28, ZFP36, ZFPM1, ZFYVE26, ZHX2, ZMPSTE24, ZMYND12, ZMYND15, ZNF143, ZNF2, ZNF20, ZNF205, ZNF217, ZNF222, ZNF223, ZNF226,
ZNF23, ZNF234, ZNF28, ZNF300, ZNF317, ZNF345, ZNF384, ZNF398, ZNF431, ZNF439, ZNF445, ZNF451, ZNF473, ZNF77, ZNF8, ZNHIT1, ZP4, ZW10, ZXDA

Gene set: CUX1 19635798 ChIP-ChIP MULTIPLE CANCER TYPES Human
Study: PMID:19635798
